# D-leucyl-tRNA(Leu) deacylase activity

Organism: Saccharomyces cerevisiae S288C
Source: Gene Ontology annotations
Aspect: molecular function
Evidence codes: IMP mutant phenotype

Catalysis of the reaction: D-leucyl-tRNA(Leu) = D-leucine + tRNA(Leu). Removal of a D-leucine from a charged tRNA(Leu).

Genes annotated directly (1):
- DTD1 (D-tyrosyl-tRNA(Tyr) deacylase): enables, IMP PMID:10918062

Identifier: GO:0097358
Parent terms: is a D-aminoacyl-tRNA deacylase activity
